Organism: Danio rerio
Source: FishEnrichr library GO Biological Process GeneRIF Predicted zscore
Set type: genes predicted for the term from their co-expression with genes already linked to it

Genes (100):
- ajuba (ajuba LIM protein)
- akap12b (A-kinase anchoring protein 12b)
- akt2 (AKT serine/threonine kinase 2)
- alcamb (activated leukocyte cell adhesion molecule b)
- amotl2a (angiomotin like 2a)
- apela (apelin receptor early endogenous ligand)
- arf1 (ARF GTPase 1)
- bmp2b (bone morphogenetic protein 2b)
- cad (carbamoyl-phosphate synthetase 2, aspartate transcarbamylase, and dihydroorotase)
- ccnd1 (cyclin D1)
- cdh2 (cadherin 2, type 1, N-cadherin (neuronal))
- cdkn1ca (cyclin dependent kinase inhibitor 1Ca)
- cdx4 (caudal type homeobox 4)
- cemip2 (cell migration inducing hyaluronidase 2)
- cers2b (ceramide synthase 2b)
- chd7 (chromodomain helicase DNA binding protein 7)
- crabp2b (cellular retinoic acid binding protein 2, b)
- csad (cysteine sulfinic acid decarboxylase)
- ctcf (CCCTC-binding factor (zinc finger protein))
- cyp26a1 (cytochrome P450 family 26 subfamily A member 1)
- dag1 (dystroglycan 1)
- ddx27 (DEAD-box helicase 27)
- ddx39ab (DExD-box helicase 39Ab)
- dld (deltaD)
- dlx3b (distal-less homeobox 3b)
- dpy30 (dpy-30 histone methyltransferase complex regulatory subunit)
- dvl2 (dishevelled segment polarity protein 2)
- efnb2b (ephrin B2b)
- elavl1a (ELAV like RNA binding protein 1a)
- ephb4a (eph receptor B4a)
- etv4 (ETS variant transcription factor 4)
- ewsr1a (EWS RNA binding protein 1a)
- fbl (fibrillarin rRNA 2'-O-methyltransferase)
- fgf3 (fibroblast growth factor 3)
- fgf8a (fibroblast growth factor 8a)
- fgfr1a (fibroblast growth factor receptor 1a)
- foxc1a (forkhead box C1a)
- foxi1 (forkhead box i1)
- frem1b (Fras1 related extracellular matrix 1b)
- fzd7a (frizzled class receptor 7a)
- gar1 (GAR1 ribonucleoprotein)
- gata2a (GATA binding protein 2a)
- gli2b (GLI family zinc finger 2b)
- gpc4 (glypican 4)
- greb1 (growth regulating estrogen receptor binding 1)
- gsc (goosecoid)
- gspt1l (G1 to S phase transition 1, like)
- hcfc1a (host cell factor C1a)
- hdac1 (histone deacetylase 1)
- her1 (hairy-related 1)
- her8a (hairy-related 8a)
- hes3 (hes family bHLH transcription factor 3)
- hes6 (hes family bHLH transcription factor 6)
- id1 (inhibitor of DNA binding 1, HLH protein)
- igf2bp1 (insulin like growth factor 2 mRNA binding protein 1)
- irx7 (iroquois homeobox 7)
- ism1 (isthmin 1)
- kri1 (KRI1 homolog)
- krt8 (keratin 8)
- lama1 (laminin subunit alpha 1)
- lamb1a (laminin subunit beta 1a)
- lft1 (lefty1)
- metap2b (methionyl aminopeptidase 2b)
- msgn1 (mesogenin 1)
- myf5 (myogenic factor 5)
- ncaph (non-SMC condensin I complex, subunit H)
- nog1 (noggin 1)
- nolc1 (nucleolar and coiled-body phosphoprotein 1)
- nom1 (nucleolar protein with MIF4G domain 1)
- nucleolin (nucleolin multifunctional protein)
- olig4 (oligodendrocyte transcription factor 4)
- pcna (proliferating cell nuclear antigen)
- pes1 (pescadillo ribosomal biogenesis factor 1)
- prpf8 (pre-mRNA processing factor 8)
- psenen (presenilin enhancer, gamma-secretase subunit)
- qkia (QKI, KH domain containing, RNA binding a)
- rarab (retinoic acid receptor, alpha b)
- ror2 (receptor tyrosine kinase-like orphan receptor 2)
- ryk (receptor like tyrosine kinase)
- sae1 (SUMO1 activating enzyme subunit 1)
- sec31a (SEC31 homolog A, COPII coat complex component)
- sfrp1a (secreted frizzled-related protein 1a)
- slc16a1b (solute carrier family 16 member 1b)
- slc5a12 (solute carrier family 5 member 12)
- smarca4a (SWI/SNF related BAF chromatin remodeling complex subunit ATPase 4a)
- smarcc1a (SWI/SNF related BAF chromatin remodeling complex subunit C1a)
- smo (smoothened, frizzled class receptor)
- snai1a (snail family zinc finger 1a)
- snu13b (SNU13 homolog, small nuclear ribonucleoprotein b (U4/U6.U5))
- sp5l (Sp5 transcription factor-like)
- ssrp1a (structure specific recognition protein 1a)
- tbx16 (T-box transcription factor 16)
- tfap2a (transcription factor AP-2 alpha)
- utp25 (UTP25 small subunit processor component)
- vangl2 (VANGL planar cell polarity protein 2)
- wee1 (WEE1 G2 checkpoint kinase)
- wls (Wnt ligand secretion mediator)
- wnt5b (wingless-type MMTV integration site family, member 5b)
- yap1 (Yes1 associated transcriptional regulator)
- ybx1 (Y box binding protein 1)

Set: facial nucleus development (GO:0021754)
